ELP3 (Saccharomyces cerevisiae): relations recorded in curated interaction databases

ELP3 interacts with CCT8 (IntAct) [PMID 19536198]; DSN1 (BioGRID) [PMID 21107429]; ELP2 (IntAct/BioGRID) [PMID 10777588, 11296232, 11390369, 11435442, 11689709, 11805826 and 13 more]; ELP4 (IntAct/BioGRID) [PMID 11435442, 11689709, 15138274, 16429126, 16554755, 21179020 and 2 more]; ELP6 (IntAct/BioGRID) [PMID 11435442, 11689709, 15138274, 16429126, 21179020, 22343726 and 1 more]; KTI12 (IntAct/BioGRID) [PMID 11296232, 11929532, 12139626, 12424236, 12940988, 15772087 and 3 more]; SSA1 (IntAct) [PMID 19536198]; SSA2 (IntAct) [PMID 16429126, 19536198]; TAF9 (BioGRID) [PMID 12052880]; UTP18 (IntAct/BioGRID) [PMID 16554755].
ELP3 is in a complex with ELP2 (IntAct) [PMID 12676794, 14681455, 15020047, 17320508]; ELP4 (IntAct) [PMID 12676794, 14681455, 15020047, 17320508]; ELP6 (IntAct) [PMID 12676794, 14681455, 15020047, 17320508].